Relations of Homo sapiens SMOX in MSigDB transcription factor motif sets, through Pathway Commons

SMOX has its expression controlled by AR; FOXF2; GATA1; GTF3A; LEF1; MAFG; NF1; NFE2L1; PGR; SPI1; STAT4; STAT5A; TFCP2; TP53.